nerve development
Macaca mulatta, Gene Ontology annotations

The process whose specific outcome is the progression of a nerve over time, from its formation to the mature structure.

Identifier: GO:0021675
Parent terms: is a animal gross anatomical part developmental process; part of nervous system development
Child terms with annotated genes: cranial nerve development (21); nerve maturation (2); innervation (14)
Aspect: biological process
Evidence codes: IBA biological aspect of ancestor; IEA electronic annotation

Genes annotated directly (3):
- NPR2 (natriuretic peptide receptor 2): involved in, IEA
- NRP2 (neuropilin 2): involved in, IEA
- SEMA3F (semaphorin 3F): involved in, IEA

Genes annotated directly: involved in, IBA (5):
A0A1D5QE29 BDNF DAG1 NTF3 NTF4

Further genes annotated to more specific terms (30):
- ACKR3 (atypical chemokine receptor 3)
- ATP8B1 (ATPase phospholipid transporting 8B1)
- CHD7 (chromodomain helicase DNA binding protein 7)
- CTNNB1 (catenin beta 1)
- ECE1 (endothelin converting enzyme 1)
- EDN1 (endothelin 1)
- EDNRA (endothelin receptor type A)
- EGR2 (early growth response 2)
- FBXO45 (F-box protein 45)
- GABRA5 (gamma-aminobutyric acid type A receptor subunit alpha5)
- GABRB2 (gamma-aminobutyric acid type A receptor subunit beta2)
- GABRB3 (gamma-aminobutyric acid type A receptor subunit beta3)
- HOXA1 (homeobox A1)
- ISL1 (ISL LIM homeobox 1)
- MAFB (MAF bZIP transcription factor B)
- NEUROG1 (neurogenin 1)
- NPTX1 (neuronal pentraxin 1)
- NTRK1 (neurotrophic receptor tyrosine kinase 1)
- PHOX2A (paired like homeobox 2A)
- PLXNA1 (plexin A1)
- PLXNA3 (plexin A3)
- PLXNA4 (plexin A4)
- POU4F1 (POU class 4 homeobox 1)
- PRKCG (protein kinase C gamma)
- SIX1 (SIX homeobox 1)
- SIX4 (SIX homeobox 4)
- SULF1 (sulfatase 1)
- SULF2 (sulfatase 2)
- TIFAB (TIFA inhibitor)
- TMEM126A (transmembrane protein 126A)
